# Ala-tRNA(Thr) deacylase activity

Organism: Mus musculus
Source: Gene Ontology annotations
Aspect: molecular function
Evidence codes: IDA direct assay; IEA electronic annotation; ISO sequence orthology

Catalysis of the reaction: L-alanyl-tRNA(Thr) + H2O = tRNA(Thr) + L-alanine + H+.

Genes annotated directly (1):
- Dtd2 (D-tyrosyl-tRNA deacylase 2): enables, IDA PMID:29410408; IEA; ISO

Identifier: GO:0106105
Synonyms: L-alanyl-tRNA(Thr) deacylase
Parent terms: is a aminoacyl-tRNA deacylase activity
